Organism: Homo sapiens
Source: miEAA, GO Annotations indirect mature

microRNAs (2):
hsa-miR-124-3p hsa-miR-492

microRNA set: guanine metabolic process (GO:0046098)
